Organism: Caenorhabditis elegans
Source: WormEnrichr library GO Biological Process AutoRIF
Set type: genes linked to the term through PubMed papers that mention both

Genes (22):
ark-1, ced-3, ced-4, ced-9, cog-1, egl-1, egl-38, lag-2, lin-11, lin-12, lin-17, lin-18, lin-29, lin-3, lin-39, lip-1, lipl-4, pax-2, pha-4, puf-3, puf-5, rsf-1

Set: negative regulation of developmental process (GO:0051093)
